Organism: Sus scrofa
Source: Gene Ontology annotations
Aspect: biological process
Evidence codes: IBA biological aspect of ancestor; IEA electronic annotation

Genes annotated directly (2):
- ARHGAP21 (Rho GTPase activating protein 21): involved in, IEA
- BORCS5 (BLOC-1 related complex subunit 5): involved in, IBA; IEA

Further genes annotated to more specific terms (54):
A0A287AYW1, ACTB, ACTR10, ACTR1A, ACTR1B, AP3B1, AP3D1, AP3S2, ARMCX2, ARMCX3, BICD1, BICD2, BICDL1, BICDL2, BLOC1S1, BLOC1S2, BLOC1S3, BLOC1S4, BLOC1S5, CAPZA1, CAPZB, CLN3, DCTN1, DCTN2, DCTN3,
DCTN4, DCTN5, DCTN6, DTNBP1, DYNC1I1, FYCO1, HAP1, HDAC6, HIF1A, HSBP1, HTT, KIF16B, KIF1C, KIF5B, KIF5C, KIFBP, KIFC2, LOC100520992, NEFL, RAB1A, RHOT2, SNAPIN, SPAST, SUN1, SYBU,
TMEM201, TRAK2, TRIM46, VAMP7

GO term: organelle transport along microtubule
The directed movement of an organelle along a microtubule, mediated by motor proteins. This process begins with the attachment of an organelle to a microtubule, and ends when the organelle reaches its final destination.
Identifier: GO:0072384
Synonyms: microtubule-based organelle localization
Parent terms: is a transport along microtubule; is a establishment of organelle localization
Child terms with annotated genes: nuclear migration along microtubule (14); vesicle transport along microtubule (27); mitochondrion transport along microtubule (15); minus-end-directed organelle transport along microtubule (2); plus-end-directed organelle transport along microtubule (1)
